Organism: Macaca mulatta
Source: Gene Ontology annotations
Aspect: biological process
Evidence codes: IBA biological aspect of ancestor; IEA electronic annotation

Genes annotated directly (4):
- WRAP53 (WD repeat containing antisense to TP53): involved in, IBA; IEA
- VRK1 (VRK serine/threonine kinase 1): involved in, IEA
- ZPR1 (ZPR1 zinc finger): involved in, IEA
- USPL1 (ubiquitin specific peptidase like 1): involved in, IEA; IBA

GO term: Cajal body organization
A process that is carried out at the cellular level which results in the assembly, arrangement of constituent parts, or disassembly of Cajal bodies, nuclear bodies that appear ultrastructurally as a tangle of coiled, electron-dense threads roughly 0.5 micrometers in diameter and are enriched in ribonucleoproteins, and certain general RNA polymerase II transcription factors.
Identifier: GO:0030576
Synonyms: Cajal body organisation
Parent terms: is a nuclear body organization
